endothelial cell proliferation (GO:0001935)
Homo sapiens, miEAA, GO Annotations indirect mature

microRNAs (374):
hsa-let-7a-2-3p, hsa-let-7a-5p, hsa-let-7g-3p, hsa-miR-1-3p, hsa-miR-100-3p, hsa-miR-100-5p, hsa-miR-103a-2-5p, hsa-miR-103a-3p, hsa-miR-105-5p, hsa-miR-106b-5p, hsa-miR-107, hsa-miR-1182, hsa-miR-1184, hsa-miR-1200, hsa-miR-122-5p, hsa-miR-1228-3p, hsa-miR-124-3p, hsa-miR-125a-5p, hsa-miR-125b-1-3p, hsa-miR-125b-2-3p, hsa-miR-126-3p, hsa-miR-1262, hsa-miR-1273c, hsa-miR-1273h-5p, hsa-miR-128-3p,
hsa-miR-1289, hsa-miR-129-5p, hsa-miR-1291, hsa-miR-1297, hsa-miR-1303, hsa-miR-1304-3p, hsa-miR-130a-3p, hsa-miR-133a-3p, hsa-miR-133b, hsa-miR-135a-5p, hsa-miR-135b-5p, hsa-miR-143-3p, hsa-miR-148b-3p, hsa-miR-149-3p, hsa-miR-150-5p, hsa-miR-153-3p, hsa-miR-16-5p, hsa-miR-17-5p, hsa-miR-181a-2-3p, hsa-miR-181a-5p, hsa-miR-181b-5p, hsa-miR-181c-5p, hsa-miR-181d-5p, hsa-miR-1827, hsa-miR-186-5p,
hsa-miR-192-3p, hsa-miR-192-5p, hsa-miR-194-3p, hsa-miR-196a-5p, hsa-miR-197-3p, hsa-miR-1976, hsa-miR-199a-5p, hsa-miR-19a-3p, hsa-miR-19b-3p, hsa-miR-203a-5p, hsa-miR-204-5p, hsa-miR-205-5p, hsa-miR-20a-5p, hsa-miR-20b-5p, hsa-miR-21-5p, hsa-miR-211-5p, hsa-miR-215-5p, hsa-miR-216a-3p, hsa-miR-218-5p, hsa-miR-219b-3p, hsa-miR-2355-3p, hsa-miR-24-3p, hsa-miR-26a-5p, hsa-miR-26b-5p, hsa-miR-27a-3p,
hsa-miR-27b-3p, hsa-miR-29b-2-5p, hsa-miR-29b-3p, hsa-miR-302b-5p, hsa-miR-302c-3p, hsa-miR-302d-5p, hsa-miR-302f, hsa-miR-30b-3p, hsa-miR-30c-1-3p, hsa-miR-30c-2-3p, hsa-miR-3120-5p, hsa-miR-3122, hsa-miR-3126-5p, hsa-miR-3135b, hsa-miR-3149, hsa-miR-3159, hsa-miR-3165, hsa-miR-3173-3p, hsa-miR-3180-5p, hsa-miR-3184-3p, hsa-miR-3187-3p, hsa-miR-3194-3p, hsa-miR-3198, hsa-miR-32-5p, hsa-miR-329-3p,
hsa-miR-331-3p, hsa-miR-335-5p, hsa-miR-345-3p, hsa-miR-3612, hsa-miR-3615, hsa-miR-3616-3p, hsa-miR-362-3p, hsa-miR-3622a-3p, hsa-miR-3622b-3p, hsa-miR-3652, hsa-miR-3664-5p, hsa-miR-3665, hsa-miR-3667-3p, hsa-miR-3672, hsa-miR-3681-3p, hsa-miR-3683, hsa-miR-3689a-3p, hsa-miR-3689b-3p, hsa-miR-3689c, hsa-miR-3691-3p, hsa-miR-3713, hsa-miR-371a-5p, hsa-miR-371b-5p, hsa-miR-372-5p, hsa-miR-373-5p,
hsa-miR-374a-5p, hsa-miR-374b-5p, hsa-miR-375-3p, hsa-miR-376a-5p, hsa-miR-377-3p, hsa-miR-377-5p, hsa-miR-383-3p, hsa-miR-3912-5p, hsa-miR-3913-5p, hsa-miR-3929, hsa-miR-3940-5p, hsa-miR-3941, hsa-miR-3978, hsa-miR-410-5p, hsa-miR-411-5p, hsa-miR-412-3p, hsa-miR-4252, hsa-miR-4258, hsa-miR-4279, hsa-miR-4289, hsa-miR-4294, hsa-miR-4309, hsa-miR-431-5p, hsa-miR-4310, hsa-miR-4324,
hsa-miR-4329, hsa-miR-4430, hsa-miR-4435, hsa-miR-4443, hsa-miR-4446-3p, hsa-miR-4446-5p, hsa-miR-4448, hsa-miR-4453, hsa-miR-4457, hsa-miR-4463, hsa-miR-4464, hsa-miR-4465, hsa-miR-4478, hsa-miR-4492, hsa-miR-4494, hsa-miR-4498, hsa-miR-4507, hsa-miR-450a-1-3p, hsa-miR-450b-3p, hsa-miR-451b, hsa-miR-452-3p, hsa-miR-452-5p, hsa-miR-4520-2-3p, hsa-miR-4520-3p, hsa-miR-4522,
hsa-miR-4524a-3p, hsa-miR-4529-3p, hsa-miR-4534, hsa-miR-4538, hsa-miR-4539, hsa-miR-4646-3p, hsa-miR-4649-3p, hsa-miR-4667-3p, hsa-miR-4668-3p, hsa-miR-4676-3p, hsa-miR-4676-5p, hsa-miR-4677-3p, hsa-miR-4679, hsa-miR-4680-5p, hsa-miR-4686, hsa-miR-4687-3p, hsa-miR-4691-5p, hsa-miR-4693-5p, hsa-miR-4695-5p, hsa-miR-4700-3p, hsa-miR-4701-3p, hsa-miR-4701-5p, hsa-miR-4707-3p, hsa-miR-4708-5p, hsa-miR-4711-3p,
hsa-miR-4713-3p, hsa-miR-4716-5p, hsa-miR-4717-3p, hsa-miR-4721, hsa-miR-4722-3p, hsa-miR-4722-5p, hsa-miR-4728-5p, hsa-miR-4729, hsa-miR-4736, hsa-miR-4740-3p, hsa-miR-4748, hsa-miR-4755-5p, hsa-miR-4760-5p, hsa-miR-4768-3p, hsa-miR-4770, hsa-miR-4772-3p, hsa-miR-4793-3p, hsa-miR-4797-5p, hsa-miR-4798-3p, hsa-miR-483-5p, hsa-miR-485-5p, hsa-miR-487a-5p, hsa-miR-487b-5p, hsa-miR-490-3p, hsa-miR-490-5p,
hsa-miR-498-5p, hsa-miR-5001-5p, hsa-miR-5003-3p, hsa-miR-5006-3p, hsa-miR-5008-5p, hsa-miR-500a-5p, hsa-miR-501-5p, hsa-miR-508-5p, hsa-miR-5087, hsa-miR-511-3p, hsa-miR-513b-5p, hsa-miR-515-3p, hsa-miR-5193, hsa-miR-519d-3p, hsa-miR-520a-5p, hsa-miR-520d-5p, hsa-miR-524-5p, hsa-miR-525-5p, hsa-miR-542-3p, hsa-miR-544b, hsa-miR-548c-3p, hsa-miR-548s, hsa-miR-550b-3p, hsa-miR-552-3p, hsa-miR-5582-5p,
hsa-miR-5586-3p, hsa-miR-5587-5p, hsa-miR-5590-5p, hsa-miR-562, hsa-miR-5689, hsa-miR-5690, hsa-miR-5691, hsa-miR-5694, hsa-miR-5696, hsa-miR-5697, hsa-miR-5700, hsa-miR-575, hsa-miR-586, hsa-miR-588, hsa-miR-595, hsa-miR-603, hsa-miR-6086, hsa-miR-6088, hsa-miR-6089, hsa-miR-616-5p, hsa-miR-619-5p, hsa-miR-623, hsa-miR-638, hsa-miR-649, hsa-miR-650,
hsa-miR-6504-3p, hsa-miR-6506-5p, hsa-miR-6509-3p, hsa-miR-6510-3p, hsa-miR-6512-3p, hsa-miR-6513-5p, hsa-miR-6514-5p, hsa-miR-655-5p, hsa-miR-660-3p, hsa-miR-661, hsa-miR-665, hsa-miR-6716-5p, hsa-miR-6720-5p, hsa-miR-6727-3p, hsa-miR-6734-3p, hsa-miR-6736-3p, hsa-miR-6736-5p, hsa-miR-6740-3p, hsa-miR-6742-3p, hsa-miR-6746-5p, hsa-miR-6747-3p, hsa-miR-6749-3p, hsa-miR-6754-3p, hsa-miR-6758-5p, hsa-miR-6767-3p,
hsa-miR-6768-5p, hsa-miR-6769a-3p, hsa-miR-6771-5p, hsa-miR-6775-3p, hsa-miR-6776-5p, hsa-miR-6778-3p, hsa-miR-6779-5p, hsa-miR-6780a-5p, hsa-miR-6785-5p, hsa-miR-6787-3p, hsa-miR-6788-5p, hsa-miR-6792-3p, hsa-miR-6793-5p, hsa-miR-6799-5p, hsa-miR-6800-3p, hsa-miR-6801-3p, hsa-miR-6805-3p, hsa-miR-6808-5p, hsa-miR-6810-3p, hsa-miR-6814-5p, hsa-miR-6831-3p, hsa-miR-6832-3p, hsa-miR-6832-5p, hsa-miR-6849-3p, hsa-miR-6856-5p,
hsa-miR-6858-3p, hsa-miR-6864-3p, hsa-miR-6869-5p, hsa-miR-6870-3p, hsa-miR-6872-3p, hsa-miR-6873-5p, hsa-miR-6875-5p, hsa-miR-6883-5p, hsa-miR-6884-5p, hsa-miR-6887-3p, hsa-miR-6888-3p, hsa-miR-6890-3p, hsa-miR-6891-5p, hsa-miR-6893-5p, hsa-miR-7-5p, hsa-miR-7106-5p, hsa-miR-7151-3p, hsa-miR-7157-5p, hsa-miR-7158-3p, hsa-miR-7160-5p, hsa-miR-759, hsa-miR-762, hsa-miR-764, hsa-miR-766-3p, hsa-miR-769-3p,
hsa-miR-7703, hsa-miR-7845-5p, hsa-miR-7850-5p, hsa-miR-7853-5p, hsa-miR-7976, hsa-miR-7977, hsa-miR-8055, hsa-miR-8061, hsa-miR-8063, hsa-miR-8082, hsa-miR-8485, hsa-miR-873-3p, hsa-miR-887-5p, hsa-miR-892a, hsa-miR-892c-3p, hsa-miR-9-3p, hsa-miR-9-5p, hsa-miR-924, hsa-miR-92a-3p, hsa-miR-92b-3p, hsa-miR-93-3p, hsa-miR-93-5p, hsa-miR-940, hsa-miR-96-5p
